# HB51 binding targets (part 3 of 3)

Organism: Arabidopsis thaliana
Source: Plant Cistrome DAP-seq (O'Malley et al. 2016)
Assay: DAP-seq on PCR-amplified, unmethylated leaf genomic DNA
Peaks: 22579
Target rule: peak summit from 1,000 bp upstream to 200 bp downstream of the gene start

Genes with a peak near their start, continued:
AT4G16200, AT2G33370, AGAL2, AT2G03010, AT3G50685, AT4G27480, FAS2, AT3G54000, AT2G38544, AT4G27595, DAF1, AT3G48240, AT1G20920, AT2G17150, AUG6, AT2G37600, AT2G02680, AT2G20210, AT1G36940, AT3G13404, sks14, AT2G41810, AT5G43710, UGT76D1, WRKY18,
AT5G46040, LRR XI-23, AT2G17010, LBO1, AT5G53110, FIB2, AT1G65490, AT1G48080, AT4G32350, RKD2, BRI1, AT5G01090, AT4G03113, AT3G05345, PP2-A2, AT1G35780, AT2G20465, RA-5, AT4G29100, AT2G34020, MIR393b, AT5G57670, TOM20-2, AT5G67385, AT1G03070,
AT2G44581, AT2G03470, emb1211, AT3G62110, FBH4, ENT7, BBX15, AT3G22150, NAC047, CW14, IPK2BETA, TBL4, CXE17, AT2G41970, AT3G28925, AT4G10160, GLR3.5, AT2G32430, ddf2, AT4G38030, AT1G32360, APK2A, AT3G25715, AT2G47330, AUR2,
AT4G20390, OFP18, AT3G15630, AT2G15580, AT3G60590, ANNAT2, AT4G39361, DL1E, AT1G36950, GATA27, AT5G38270, AT1G47389, AT5G20560, AT5G17200, AT5G16090, SAHH2, PSRP6, MIR865, AT2G36690, TBL45, AT5G50335, AT5G59400, AT3G12710, NIP6;1, AT1G05870,
AT4G18030, AT3G20270, AT2G14160, AT1G27008, AT3G14520, MLP34, AT5G55860, AT3G49050, MCM2, AT1G68260, AT2G46050, AT1G75890, NFU3, AT5G56980, LUP2, NF-YC7, AT1G48490, AT5G58330, AT2G18370, AT3G29970, AT5G42760, AT5G22930, AT2G40070, AT3G02810, AT1G01880,
AT1G20470, AT1G23220, AT3G28570, AT3G48550, SNRK2.5, CLE27, RXF12, HSP1, RTFL4, AFB2, AGC1.7, AT1G17400, AGL81, AT5G01750, RBOHB, LCR73, AT1G44120, ASG1, AT2G27180, AT3G25670, ORA47, AT2G43500, NUDT11, APC7, TAA1,
AT2G29600, AT3G63233, SEP1, SOS3, AT4G09120, AT4G28160, AT1G67325, EMB2296, emb2394, AT1G24145, PAPP2C, AT1G01890, AT4G19500, AT5G03510, AT5G43695, KUOX1, IAA33, AT5G65180, CALS1, SCRL2, PAO2, AT2G32905, GAPC2, AT3G54290, OFP5,
AT5G50860, AT5G57950, AT5G49370, AIM1, FAH1, AT4G02010, AT3G25290, MIR173, WLIM2a, PIP3, AT3G17080, AT2G35910, AT1G09645, AT3G24060, emb2076, AT2G35040, AT4G17505, GLYI8, SBT5.4, AT4G08910, FAMT, CRK40, AT3G27390, Y14, scpl36,
AT4G28840, AT1G76240, AT5G49380, AT1G32090, AT3G02250, SWEET13, HB31, AT4G33985, AGL91, GDU4, AT2G45730, TIP3;1, BZIP27, AT1G19460, VIM1, AT2G41090, CNGC17, ANK, RAC10, TPR2, ZFP1, NET2B, AT4G31680, NAXT1, AT1G28390,
CYP71B31, AT2G39390, VTI13, AT5G06370, AT1G52680, AT2G40390, AT5G48605, ADF11, TRFL4, AT5G64420, FLA1, AT4G26280, ZIP5, XYL1, AT1G18735, DIC3, AT1G64405, AT2G34670, PSBR, AAE12, AT5G14430, AT2G36940, SHH1, AT5G56070, ARSK1,
ARI14, AT4G39753, AT5G07090, AT3G16880, SQD1, AT1G07480, cICDH, AT1G21780, AT3G26880, AT5G09760, WIP3, BRL2, AT1G11070, AT3G60470, AT3G06750, CSLB04, VIM2, UMAMIT20, BRCA2(IV), SCRL26, AT5G50840, AT1G67580, AT3G58877, WRKY8, ZIP3,
scpl21, PCAP1, AT1G31920, AT5G48220, AT2G42750, IAA8, AT4G09110, ABCG31, AT1G12190, AT1G18340, AT3G09735, AT5G52790, GDPD3, WLIM1, ASD1, BAT1, AT2G03936, JAZ11, AT1G47380, PGLCT, AT1G02630, AT5G48290, AT2G02835, AT4G35410, ABCB11,
IQD26, CYP96A12, AT3G58720, AT5G47890, AAPT2, AT5G61570, AT1G29000, PLDEPSILON, AT1G78720, AT3G48180, AT5G53140, SGS3, AT5G44380, AT3G26450, AT5G45430, AGP14, AT2G03130, EXP3, AT5G08250, SRF8, AT4G38860, AT3G60961, AT5G49540, AT2G20280, TRM25,
AT3G59890, CER3, AT1G34500, AT1G22067, FUT12, PLL4, AT5G39000, CIPK4, AT1G05290, AT5G47940, AT2G40530, AT4G38520, SYP72, ACA6, RAB11c, AT2G36860, AT2G04865, AT5G56850, AT5G57123, AT2G47440, AT5G51260, AT3G01202, AT2G12462, AT3G28193, AT3G06590,
AT5G34869, AT5G60000, AT2G01870, AT3G45245, AT5G53487, SGR5, SNC1, GH9B10, COPT3, J3, UGT89B1, CRT3, HB30, AT3G24535, MEE9, AT5G42504, FIS1B, sks13, EMB3147, AT1G11655, AT5G55960, AT5G57960, AT5G48657, AT3G16780, AT4G32760,
AT1G61160, AIG1, AT1G51805, SFR2, AT1G73200, AT4G38040, UXS5, AT5G16730, MAPR3, AT4G29630, TPPD, AT2G38010, CAF1a, AT1G77640, AT4G10470, GALS3, AT3G54440, OFP15, AT5G45920, AT4G28030, AT2G15610, AT2G17590, ALPHA DOX2, AT5G54540, NPC1,
AT1G63720, HDG11, AT4G03740, AT1G14020, HIK, AT1G11020, CRLK2, AT2G05510, AT5G35605, DAYSLEEPER, AT1G23170, AT2G40110, AT1G33250, AT3G09570, AT4G25845, AT1G62820, AT4G34272, AT1G15400, CRK37, NAC100, UGT74B1, AT5G39020, CYP709B1, AT1G07985, AT4G29440,
AT3G17340, AT5G64590, OPT6, AT3G30460, ICDH, AT1G43810, AT3G05600, AT2G34210, AT5G22791, AT1G67510, AT1G15620, AT5G08505, JAL23, MYB29, AT3G21620, AT1G53220, PDIL1-2, AT1G51340, PSRP3/1, NCED9, AT4G22510, LAS, AT4G31740, AT3G52030, AT3G01810,
AT2G22941, RIP3, AT4G34800, ACL, AT3G48950, AT3G45700, AT4G17830, LAG13, AT3G30840, AT3G22550, EIF3C, AT2G17760, NUDT17, AOS, UBC31, BEN1, AT2G32795, MIR319a, AT3G46086, LCR40, ARLA1C, AT5G09480, SRF7, TTL1, AT2G48030,
CYP94B1, AT2G22660, AT3G48205, VFB2, AT1G22230, AT2G46600, AT2G15020, AT2G42910, AT3G23570, WSIP2, AT5G41890, AT3G27680, AT5G03580, AT5G55900, MAP65-8, PDF2, P1R1, AMI1, RSZ22a, AT1G15090, TPPF, FLA15, AT2G36980, CIP1, CYP78A5,
HB22, ALB1, HA7, AT5G23870, AT1G11185, RCD1, NdhS, AT3G04130, AT5G60710, AT5G42232, BSK3, FLA14, AT4G37950, DEAR3, AT3G22540, AT1G50100, AT4G14020, AT2G07310, AT3G46990, CIPK8, HA1, ATXRCC1, UGT71C5, EXPA7, AT1G80170,
AT1G71980, ASG8, AT2G36916, GSTU4, AT3G57460, AT1G28930, ANAC087, AT4G16270, RTFL15, AT1G62190, AT5G54145, AT5G14105, AT3G15830, AT1G66310, AT4G15975, AT5G64270, VAMP725, AT3G43930, CRF6, AT2G20170, AT2G21100, GlcNAc1pUT1, AT2G46040, GONST4, AT4G16450,
AT1G07930, AT4G27870, AT2G45412, AT2G43310, AT5G39230, COX15, AT1G04680, LUP5, AT3G25610, RLP14, AT3G45800, AT5G64320, BFT, ECHIA, GATA3, AT5G41280, AT1G08315, HMG1, AT1G56242, AT4G32375, AT4G14548, AT5G25102, AT1G33070, MYB83, AT1G73740,
AT3G45955, MBD13, AT1G49520, AT1G15470, EM1, AT1G78480, AT4G30670, AT3G46340, AT4G17280, ABCG37, FKBP13, AT2G28360, TH1, AT3G48745, AT3G11800, AT2G02840, AT1G50603, AT1G06470, AGK2, AT1G64385, AT3G24480, TET4, AT5G43680, AT4G16380, AT2G36325,
AT3G51400, AT1G19110, AT1G49100, AT4G27900, BZIP17, AT2G20950, MIR857, MDAR4, AT1G14770, AT2G43480, AT1G48953, AT5G08580, GR1, MIR841a, AT2G41060, CCL, AT1G73210, MYB39, XYP2, EXGT-A3, AT1G07460, BLH11, AT2G18590, AT3G59765, AT3G06545,
AT5G52280, AT2G34300, AT1G44542, AT4G22217, AT5G37478, RCI2B, UGD1, AT1G75770, AT3G13740, AT2G01080, RHA3B, GATA14, GPP1, SULTR2;1, AT5G39480, AT5G63260, MYB4, DEG15, ETT, PARP1, AT5G20860, AKR2B, STP9, AIRP1, UMAMIT47,
AT4G22170, AT5G07800, AT5G08510, AT4G22380, AT3G62988, AT1G63600, AT3G49350, AT5G07940, MAP70-2, AT4G36170, AT5G49900, AT5G62620, AT3G61750, AT1G53541, AT5G44973, UGLYAH, AT1G26880, AT3G15518, MPK16, LPPbeta, AT1G32700, NAC049, ADF1, AT3G46610, AT1G19373,
APC1, AT3G43150, RIPK, RAD23D, CSLA03, AT5G60680, AT3G07540, PAR2, AT5G05050, ICE1, AT4G22050, MYB34, AT4G15953, AT1G75300, MIR167c, AT3G62060, AT4G26390, PDLP3, AT2G30550, AT1G57565, AT5G22310, BAS, AT5G57270, AT2G32310, AT1G15010,
AT1G33480, AT4G04090, AT4G15120, AT1G68620, CYCP3;2, APC8, AT1G04830, AT1G03990, AT1G33910, CYP711A1, GA3OX1, NRP2, AT5G15790, AT1G23910, AT5G64670, ATB' ALPHA, ckl5, AT4G34920, AT4G05400, AT2G25520, ARF13, HB-3, AT4G16563, GBF2, AT3G05220,
CYCA1;2, TFL2, AT1G79529, TIFY7, eIFiso4G2, ARAD2, AT3G15115, IBM1, AT1G11220, AT2G41160, MIRO2, UNE9, AT4G26820, RPS11-BETA, AT3G51171, AT3G27110, sks4, AT2G31220, NF-YA1, AT3G01880, AT2G35130, AT4G03040, AT2G35470, AT4G12432, AT3G26440,
AT3G56900, AT2G37130, CPK21, AT5G65687, AT3G56200, SCRL16, AT5G48490, AT5G28050, AT1G45688, AT2G32580, AT5G44900, AT5G19270, AT3G23175, AT2G05790, AT4G14240, MTN1, XGD1, AT2G33710, AT2G31271, AT2G24040, GDI, AT3G29410, AT5G54010, CNBT1, AT2G23171,
AT5G17070, AT2G20780, GSTZ2, AT4G11876, AT4G22520, AT4G16980, AT1G26470, SIP4, AT4G01960, MIR169d, CYP705A4, AT1G73620, AT1G58410, SDR1, AT2G03630, AT4G02540, AT3G21340, SBH2, EME1B, AT1G11440, AT2G01818, AT2G45940, AT2G30620, LTP4, AT3G02620,
AT1G67020, AT4G36150, MAKR2, FOLK, AT1G44180, AT5G44590, CYCJ18, AT4G35270, AT1G06120, DFL2, AT3G28680, HB21, AT3G62950, EDS5, AT1G77700, AT3G25221, BIN2, HO4, MRH1, AT3G56370, DOF2.4, NPR4, NDP1, AT5G49870, EPS1,
RABH1c, BMY3, AT3G25120, AT3G07950, AT1G15610, AT3G13630, SBP2, AT5G17795, AT5G07225, HSFA6B, HSPRO2, AT3G61700, AT2G34610, HVA22B, CRP4, AT4G08025, KDTA, AT4G23730, PSK4, SCRL18, AT4G27130, AT1G69760, AT2G20613, CRK14, AT2G10921,
AT1G36350, AT3G13440, AT5G47455, AT3G44718, AT5G14770, AT2G25482, AT1G30080, AT1G22610, GCR1, SQE6, AT1G52200, AT5G42370, HERK1, AT5G66740, AT3G12510, AT3G46206, AT4G14260, AT5G65910, WRKY10, AT3G54410, NUDT3, AT3G17850, TPS14, PP2-A12, PLDGAMMA1,
AT3G48790, FRUCT5, DEG11, AT4G36268, GTE2, GEX2, AT1G09500, RALFL21, AT3G26000, TPS13, STOP1, NRT2.3, CYP94D2, OTP81, AT5G15265, CYP705A2, AT1G54775, AT4G13992, AT1G10530, AT2G28370, AT2G02148, AT3G56891, AT5G44020, AT3G46300, SPL3,
AT1G59725, CYP86C4, AT2G19420, AT3G22104, PSB28, AT5G26220, AT1G54420, AT4G02170, AT1G51820, AT1G30830, PROPEP2, MSRA5, ARO3, PEN1, AT3G61820, WAVE5, AT1G33710, AT1G06480, SERPIN1, AT4G30130, ACI1, AT5G50830, TPS5, RALFL27, AT1G22930,
AT2G45610, NAT8, ALD1, DD18, AT1G51000, AT3G16432, PAL3, AT3G63090, AT2G22760, AT4G13230, LHT1, AT2G19410, AT5G42420, AT5G55180, AT4G18280, ATP-PRT2, AT5G53540, AT1G24210, AT2G37140, CIPK25, XTH1, AT5G54300, AT3G13061, FUT11, AT4G21650,
CINV2, FLS3, ABCG29, TPS9, ABCA5, AT3G20885, AT1G67875, AT1G07100, TBL19, AT3G14595, AT4G28330, AT1G51402, AT4G37700, AT4G31650, PHB6, HB-12, AT3G47400, AT4G19220, VND1, AT1G06500, MTM1, AT2G45930, AT3G18450, AT5G17900, AT3G01015,
AT5G54360, AT5G52500, AT3G26235, RPF1, CDEF1, AT2G18540, AT3G06670, AT1G68862, XDH2, AT1G69450, AT4G01260, CIP7, AT3G18170, ARABIDILLO-2, AT3G09160, ECT8, APE2, AT2G34320, pPLAIIIbeta, AT2G42140, AT1G24270, AT5G61345, TOR1, AT5G42860, AT3G56250,
AT2G39865, FIP1, AT1G62160, XPL1, MLP28, WAK2, AT1G77855, ACHT5, RGLG2, AT4G30170, AT5G60460, AT2G31800, Cand2, AT1G78560, AT1G60360, AT1G53100, AT1G67720, AT1G70110, AT5G26740, ACS, AT5G54420, AT1G55050, UGT72E1, JAL22, GA2OX2,
LAC8, NAC023, BGLU5, AT1G28160, AT4G36580, AT4G34310, MES10, AT4G15070, AT4G30060, PI4K GAMMA 4, AT3G60670, AT5G45540, AT1G08032, NRAMP6, BAM2, AT4G18260, TPR16, WIP5, AT5G52740, TET8, NAC088, AT3G49650, AT2G41120, MC3, AT4G24060,
AT2G03505, AT1G08165, DGL, AT2G35765, AT5G40270, AT2G12400, AT3G32280, PECT1, D27, MYBC1, CPNIFS, scpl20, CAC2, AT1G54720, QS, MPK17, DRP3A, AT2G19660, MIF3, AT3G63460, AGP41, PSKR1, AT5G23903, AT1G72200, ASN1,
PHB2, DUR3, AT1G76360, ROP9, AT3G30220, ABCG19, AT5G40900, AT5G35370, AT5G22460, AT4G04745, AT5G39960, AT3G01750, AT5G52160, AT1G64510, AT1G67210, AT1G02770, AT2G42060, AT5G09462, HB4, NF-YC6, AT5G09960, AT1G48660, Haspin, AT4G39235, PME1,
CSTF77, TYRDC, AT4G19940, GLL22, DYL1, AT3G32050, LAC1, AT1G68440, AT4G27450, AT4G24930, AT1G45240, GH9A3, CYP71A26, LINC3, AT4G35985, WRKY65, AT5G52670, MYB22, AT5G46325, AT1G03250, AT1G61180, AT5G01210, FBA5, AT5G65320, GLR2,
AT4G20080, AT3G57780, AT3G19360, AT4G02715, AT1G63410, TRM15, PUB9, AT5G53100, AT4G27745, AT2G39400, CKL6, EXO70D1, AT2G02630, AT1G79170, AT5G53570, AT5G42660, AT2G47280, AT2G43340, MIF1, AT3G18050, PUB45, RGA1, AT2G01680, TTG1, PFD5,
AT4G35589, PDE135, AT3G44160, AT1G80130, PRE1, NAC6, AT2G47485, AT5G25530, ATGA2OX3, AT3G24120, AT2G36792, SPS2, AT2G39300, TET15, AT1G61050, AT3G16840, AT1G52905, AT1G59835, AT3G45248, UMAMIT17, COPT5, AT3G49220, TRX5, RLP45, AT2G41670,
AT5G45670, ERF8, AT2G02023, AT1G19680, TT5, JKD, AT3G56270, AT1G29020, AT3G62970, AT2G15640, AT3G17160, AT3G17350, CYP71A21, RST1, GA20OX1, AT4G13730, AMT1;3, VLN3, AT4G37280, AT1G71410, AT2G38240, MBR1, AT2G30000, AT5G51740, AT1G21580,
AT1G80570, AT1G24485, GA2OX7, AT4G25692, KCS8, ASA2, TPS04, AT5G11850, AT1G62370, AT3G44010, AT1G17960, AT5G53810, AT3G25970, AT4G38820, AT5G48420, ACA1, BGLU47, AT1G56210, LSH4, AT5G47540, MYB115, UTR6, MYB118, AT2G16881, PRN,
AT3G62499, AT3G12910, DHDPS1, AT2G25300, HOL1, AT1G02810, LDL2, XTH32, AT5G65360, AT5G56960, EXLA3, AT1G76630, LHB1B1, AT3G50505, AT2G04100, ATS2, AT1G02710, AT1G79160, NAC050, WES1, AT5G18140, UMAMIT36, FUC1, AT1G13240, AT4G01897,
PRA8, TCP15, RLP34, AT2G16930, AT4G04580, ERF5, AT4G29710, PBB1, FSD2, AT3G54270, AT4G39600, AT3G51150, AT4G08263, AT1G61270, AT4G34280, AT1G01540, AT3G22690, AT1G19010, ACLA-1, AT4G23740, CIPK9, ER, AT3G13594, AT1G53400, MIR169a,
AT5G67460, EOL1, SK20, DREB2B, AT5G63990, AT1G41875, AT1G08800, AT1G22790, AT5G04250, AT4G33070, FTSZ2-1, AT3G48460, AT1G79710, AT4G31860, AT1G26771, E12A11, AT4G37020, PDIL1-6, AT5G41310, GGP1, YUC7, NIK2, VPS41, AT5G54410, AT1G35660,
AT1G16100, AT4G03540, AT5G07820, ARLA1D, AT5G60320, TBL3, HCF101, AT3G59210, VCL1, DNF, EXPA6, AT5G06220, AT1G32950, CRCK2, PHR1, AT3G61550, ROC3, LCR3, TPR12, AT5G46310, AT5G39990, AT1G54460, AT1G35181, AT1G16810, PME44,
AT1G04778, AT5G57070, AT3G51950, AT1G11730, AT4G23432, PFD1, AT2G42970, LSH9, HCF136, LPP3, AT3G45093, TRM26, AT2G20030, AT5G25240, RDR1, WRKY30, AT5G58787, AT3G60320, SIP1;2, IRX14-L, AT1G54950, AT3G21170, AT4G26650, AT1G68180, DEX1,
bZIP75, AT3G49830, AT1G67025, CESA1, CCD7, AT1G75230, AT1G14460, MYB3, GPAT4, AT1G06148, AT1G77580, AT3G05150, AT5G07710, PSD2, CYP706A2, AT1G28307, AT5G56520, RTFL16, AT5G41640, ASP5, AT2G40910, AT1G58007, AT2G04031, AT4G27810, AT1G29090,
AT1G14686, RALFL18, ENT6, AT4G30020, AT3G15080, PFA-DSP1, SWEET14, AT4G01455, HTA8, AT1G63960, HWI1, AT1G69825, AAE13, AT3G10090, AT2G05786, PME2, AT2G43630, WRKY51, AT1G26400, AT1G24010, AT3G23170, AT3G52520, AT3G02160, TRM21, CNGC4,
ENP, BGAL1, AT1G21000, AT4G40011, AT1G15120, AT2G05590, AT5G17570, AT1G11370, AOX1D, AT2G46360, AT1G23150, AT1G68810, GGT1, AT1G16670, AT1G26795, AT5G44350, GSTU19, AT5G27870, AT1G13930, UGT76C2, AT4G25940, NGA2, VSP2, AT1G25988, AT1G72530,
AT5G04830, DAD2, CSN5A, AT4G00305, AT5G26700, NAC080, AT5G03590, TBL28, AT3G46770, ZWI, AT5G28052, AT5G05600, AT4G38060, XTH17, AT2G48060, NSI, AT1G28570, AT5G53240, MIR157a, BPC3, AT1G04660, PROPEP4, AT1G33420, AT1G55450, AT5G46780,
AT4G34270, AT3G22570, BPA1, AT1G71690, SCD1, PUB54, AT4G03420, IPT5, AT3G57630, AT1G08120, RMA2, CBF1, sks12, GSTU28, AT5G09850, AT5G65880, AT3G45330, OFP1, AT3G45638, TIF3H1, AT3G13130, AT5G44980, AT4G24410, UGT73C1, AT2G20970,
AT5G63410, ARF16, RCA, DRM1, AT5G43540, RFNR2, GER1, RTFL14, TAF5, AT1G77800, RABA1e, AT3G61118, AT1G52000, AT1G52190, SKS6, AT5G01380, AT5G37740, AT5G37520, AT5G65650, SPPL4, ROXY1, AT1G17780, scpl28, AT5G64550, OZF2,
AT4G13110, AT5G05230, ATA27, AT3G16900, AT5G50120, AT1G02660, PHT1;2, AT3G29260, AT2G25270, AT4G22290, AT3G01870, AT1G44050, AT2G34060, TBL34, OXS3, AT1G32690, AGL78, RGF1, AT5G44860, AT5G16930, PERK13, AT3G22100, AT3G50610, AT5G12323, CYCD3;1,
AT4G02420, AT1G71360, LCR22, AT1G61230, AT2G42110, AT1G12490, AT2G34730, STP7, LHCB2.2, AT5G20810, CYP96A9, PUM18, DGS1, AT2G46420, AT5G27440, AT4G31470, HEC1, AT1G65780, AT2G18490, AT5G63085, AT2G21990, SAG29, AT5G39090, LpxK, AT3G61480,
TT1, MGT3, BBX27, AT2G18360, AT3G51940, AT4G13040, AT5G61370, HVA22J, CRK10, HOS3-1, IAA1, AT1G79150, ATSPS4F, PAT1, FRB1, AT1G17970, AT5G67220, MIR773a, AT3G43400, LAC5, AT2G39020, AT3G54200, AT1G60680, ECR1, WRKY72,
AT1G70220, AT1G02210, AT1G58602, GolS4, NAC099, AT1G10747, SHB1, AT4G37100, AT1G76065, AT5G22270, AT3G59320, GulLO5, VSR1, PEX11D, AT5G05598, AT3G49330, AT1G64910, AT2G42955, RBP-DR1, AT5G44520, AT4G19010, ABCG11, AT3G19320, AT1G23350, HDA6,
AT2G07190, AT4G25690, AT5G45780, AT3G07510, AT3G61117, ABCC5, AT1G67790, UGE3, AT5G41460, AT4G35510, HXK2, AT1G30690, AT5G05070, AT5G45210, AT3G62400, NAC042, AT4G24100, NAC083, AT1G51870, AT1G70380, FLS5, AT2G35640, AT2G16015, AT2G04090, AT1G31440,
DGD2, AT4G05090, RAP2.2, MEF14, WSD1, AT1G76510, AT1G49020, AT5G35945, AT3G26390, QRT2, AT1G09550, AT2G21550, MYR1, AT1G62240, AT3G04850, VAB3, CAB2, AT4G22760, AT1G51440, AT2G15555, AT1G71970, AT1G61795, AT1G54640, RD19, MAMI,
AT4G31960, AT2G21830, AT2G29620, AT1G50820, AT1G49310, CYP78A7, PAPS3, AT3G56480, SOBIR1, AT4G33710, AT4G08876, WRKY3, ENODL8, CSLD5, AT3G14830, CYP71B4, LAX3, AMT1;4, AT5G54067, AT3G53402, AT1G57980, AT4G14819, AT3G46690, AT1G49840, AT3G04900,
KAN, AT5G46630, AT1G53110, NSP2, AT3G09020, Tic20-IV, AT1G49850, AT1G67190, DELTA-TIP, PLDDELTA, SIP2, AT2G05310, PBE1, PTAC7, AT5G17073, DLAH, ATM, NIT3, AT3G10820, AT5G15060, AT2G36170, DIN2, RBE, AT2G35920, AT5G26670,
AT5G55507, AT1G47300, AT1G28306, AT1G23700, AT2G07240, AT3G10900, AT1G16950, FBS4, PIN1, AT1G32290, HCF153, AT2G21130, AT4G25160, CINV1, THIC, AT1G30820, RECQL2, SCPL11, AT2G42480, AT5G19590, GSH1, AT1G68420, LCR7, CPK20, AT1G18900,
AT4G20860, AT3G57420, AT1G13340, AT4G17080, AT2G18680, ST4C, AT5G05330, AT1G16450, SLY2, MEK1, AT3G24216, CDPK19, AT5G18980, AT1G70750, AT4G23040, AT5G56040, AT5G45840, AtPOT1b, AT2G46630, AT3G44280, AT1G19530, SCRL4, KCS3, ADF3, AT2G04170,
AT5G02910, AT5G27850, AT1G61690, AT2G25800, bZIP48, AT5G18310, AT1G69790, RALFL13, AT5G42320, CP12-2, ABIL4, AT3G46904, MIR169g, MYB30, AT2G26380, AHL19, AT5G01660, AT5G01365, AT1G14990, AT5G04680, FAB1, AT2G28270, AT4G14104, RWA1, BHLH92,
ALDH3I1, LBD29, AT5G54370, BRXL4, MIR826a, HIPP25, AT1G60130, AT1G80450, TUB4, AT1G48280, AT3G05950, CPK4, STM, ARF19, TTL2, AN, AT4G31510, AT5G51880, AT1G63840, KCR1, AT5G04350, AT3G17020, AT5G53920, AT1G01260, AT2G36500,
AT5G40810, AT3G54550, AT5G39024, AT4G05630, AT2G05970, PFK7, PIN3, AT3G58060, AT5G38340, ALPHA-SNAP2, AT3G04854, AT1G22100, RALFL17, AT1G78790, AT5G15570, AT1G36925, AT3G23605, AT1G26976, AT5G20550, AT1G52710, MYB114, AT1G23390, NADK3, AT3G05602, AT1G24130,
AT4G34910, AT4G30090, NHX5, AT1G13670, AT3G07670, AT1G23030, MYB119, AT5G61290, UEV1D-4, AT5G45790, AT1G23720, ABI2, AT2G16530, AT5G47060, AT3G25810, ERF14, LTI30, AT4G22750, AT5G20580, AP19, AT4G22810, AT5G45580, PLP3a, AT3G16700, AT4G10613,
MYB26, AT5G59230, AT5G41630, SUB, RNS1, SCRL8, PBCP, LCR5, AT1G20270, AT3G07270, GLP8, LSU1, SAUR24, LCR2, AT2G10450, RHA1, AT5G07030, AAT1, EDR2, AT1G49460, GTE6, AT4G30230, AT3G43950, KIPK, BRL1,
PSD, AT5G18590, NAC036, AT5G60553, AT1G64380, MUB1, NRT1.6, EMB2757, AT4G17960, ARA-2, AT3G26860, AT3G50810, RPA, AT5G19172, CYP71A18, AT3G16117, AS2, SQE2, WRKY34, CYP81D7, AT5G55530, AT5G67130, MINE1, AT1G74940, AT1G75740,
MSL5, AGL48, AT5G45275, AT4G26180, AT1G49870, CYP71B2, AT4G20880, LARP6b, AT3G13686, AT5G39470, TSB2, PIP5K9, AT2G02960, UBP9, AT4G16930, AtCDC48C, AT2G15950, AT3G07620, VAMP726, AT1G70581, LSH8, ESE3, SQP2, AT1G69150, CAP1,
AT5G62370, RBP1, ERF2, AT5G65620, PTL, AT2G32500, AT5G43790, VGDH2, AT2G27590, AT5G11610, AT2G28671, AT4G29240, GLR2.6, AT5G14710, ERD10, AT1G16690, AT1G55830, ALDH3H1, AGP9, MS2, AT3G01560, AT2G27930, AT4G13968, AT5G39630, ABCG25,
FMO GS-OX1, AT1G37000, AT5G25040, VIM4, LHCB5, AT2G25890, MEE21, TSC10A, AT1G70990, CYP714A1, AT1G69030, RIC10, PROT2, AT4G10480, AT2G30940, CPK28, MAP3KA, AT2G12290, AT4G22460, AT3G02750, AT2G32760, AT1G76050, AT4G05553, MIR418, AT1G28580,
AT1G15630, AT5G41100, AT2G34185, AT1G08270, APS1, AT2G30032, AT1G52820, FAB1B, CNX5, AT1G61420, HEXO2, LTO1, AT1G55030, AT3G03272, UBQ4, AT5G42410, JR1, AT3G48810, AT4G29930, AT5G42910, AT1G27300, PCR2, ABCF4, ABCG4, AT1G71020,
PHB3, AT5G59990, AT3G13660, NAC016, AT5G63960, AT3G49305, AT4G11210, AT3G24670, AT4G13245, AT5G56890, AT3G23200, AT3G13672, BIP3, ATCSLB05, UMAMIT27, AT3G11210, FUS6, AT5G47390, AT2G32210, AT1G06010, AT5G23550, AT1G64235, AT5G63270, ACA10, AT1G43667,
AT2G19050, AT5G06190, AT3G52390, AT1G21528, AT4G18000, ACS6, CLE17, AT2G31990, PTF1, AT5G05890, AT5G02480, AT1G48670, AT2G35050, AT3G28420, ELP, AT5G49780, JAL33, AT4G21930, AT5G62550, AT1G36920, AT4G03285, STH, PP2-A8, IRX9-L, AT2G36210,
VTC5, AT1G11780, AT5G13140, PFN2, AT1G15680, URH1, AT4G36600, AT4G28230, PRA7, AT1G20690, AT3G56740, EXO70D2, AT3G52260, AT4G19750, MEKK3, AT3G43180, AT1G49032, AT5G32470, AT3G61545, HO2, AT2G04900, AT1G27921, AT2G23450, AT3G51330, CYP706A7,
AT2G34110, AT1G21070, NAC096, SDE3, IQD19, MRU1, AT1G19160, AT1G03010, CYP71B19, MYB28, RALFL3, MPPalpha, AT1G03560, AT1G28770, AT5G62860, AT3G47480, NEK2, AT5G55640, PIP1;5, AT3G10290, AT1G09310, AT5G01215, TBL39, AT1G60830, AT3G25590,
PME61, Phox1, LCR29, ARGOS, AT4G33640, CYP71B16, PLDBETA2, PMEPCRA, ACS5, NPGR2, CRK26, AT5G52840, AT4G35987, AT5G48110, AT2G01560, AT3G14880, AT1G04720, BSL3, CIPK7, AT1G11550, AT5G23540, AT4G13450, AT5G02420, CYCA3;4, APO3,
TRM23, AT4G19450, PKT4, AT5G33390, AT5G44440, AT1G14210, AHG11, EMB1687, AT2G44290, SWEET12, AT5G66310, AT3G17560, AT5G42591, CRF2, AT1G77250, AT5G51800, AT2G17442, AT3G19370, BR6OX2, AT5G10960, AT1G29660, AT2G03330, LCR38, AT5G20110, AT3G09960,
AT1G33102, RKF3, GSTU6, WRKY75, AT2G26730, CXE5, AT2G10537, AT1G66880, Phox3, AT1G66440, AT5G46950, TPD1, AFB4, AT1G61850, AT4G01650, AT5G54100, AT5G35732, AT4G21902, AT4G18823, AT2G01600, AT2G36700, RPT2a, DES1, COR15A, GRL,
AT1G72640, AT5G50340, AT1G27200, TBL21, AT5G05282, AT5G57785, AT4G37820, RPL12-A, AT1G79520, AT4G10150, AT4G02620, AT1G36980, AT1G30090, PAP19, AT5G43460, AT5G42880, EXO70A1, AT1G68568, AT3G59923, AT5G47550, PLDALPHA1, AT2G18070, LOS4, AT2G28090, ALMT9,
GRF2, AT1G32140, AT1G24030, AT5G58400, AT5G13500, AT5G48360, AAP6, AT5G52495, AT5G63280, HCC2, RIN4, AT1G57780, AT4G12545, APC11, CENP-C, AT1G62480, SGP2, AT5G43910, AT1G32740, CcdA, AT1G28750, AT1G19190, AT4G26630, PGL34, AT1G26890,
AT3G50780, AT1G04040, AT1G68630, CYP76C7, AT2G04080, AT5G01850, CRK4, PSF1, AT1G47670, AT2G45685, AT2G31345, HSFB3, AT3G61160, GAUT11, MGT2, AT2G17845, AT1G77910, AT3G14240, AT5G45973, AT5G19490, AT3G22220, AT5G14720, AT3G61960, AT1G80970, AT2G42330,
CAF1b, AFP2, AT3G51450, AT1G68500, AT5G46600, AT5G41440, GALS2, GATL7, AT1G31163, AT1G64710, AT5G18403, AT3G54070, EIN2, AT3G05050, RLP5, AT5G13070, ASE1, GH9C1, AT5G43730, AT1G74790, AT3G50840, FHA2, AT5G45720, AT3G63210, AT1G45238,
TDP1, AT1G34320, AT3G44190, AT1G09245, PRA1.F1, MYB12, AT5G53451, NIT1, AT4G10112, AT1G49730, AT5G44894, MEF8, HSL1, AT5G10570, STOMAGEN, AT2G36930, AT1G15540, AT5G15910, AT4G00780, AT4G10780, AT1G35560, AT1G43330, AT4G11030, MIR837, AT2G42470,
AT5G27238, WOL, AT2G01610, NCED3, AT1G70790, CYP98A8, AT1G67270, LPPgamma, BRCC36A, ATOBGM, PVA12, AGL64, AT3G02820, AT3G48800, AT5G49152, AT5G67610, MIR399b, BAM1, AT5G26890, scpl44, AT3G46280, AT1G50750, AT4G10320, AT1G53560, NOF1,
AT3G16530, SDP1, AT5G45910, AT2G44925, AT1G26940, AT1G20320, RABA2c, AT5G41270, AT4G17470, AT1G06990, AT3G61500, Cand1, GONST3, PAF2, NTL, NiaP, AT2G32600, ATRER1A, JAZ4, BSK5, AT1G63590, NET4B, AT3G19002, RIP5, ACA8,
RLP42, AT4G08630, AT1G52870, AT1G17200, AT3G54780, AT4G10970, AT3G15111, AT5G11970, CYP705A12, TGA3, AT4G35905, RFNR1, AT2G43018, WIN2, AT1G25390, EPC1, AT5G11940, AT5G03060, AT1G56700, AT1G80520, AT4G39230, MOT1, AT1G77530, AT2G37810, LCR8,
TIR1, AT4G35710, AT2G27660, ckl12, SYP132, AT5G55620, CLA1, AT5G09460, AT3G27360, AT3G47550, AT2G22720, CASP4, IRX12, LBD32, SNZ, CYP71B35, SCR, AT2G39855, AT3G17060, AT1G66110, HINT3, AT2G23118, AT1G28660, AT5G44850, SYP73,
AT5G15480, KLCR2, AT1G52855, AT3G28520, TCP16, AT4G31340, AT2G39600, AT3G28685, AT3G48760, PMT5, CRK22, AT1G32730, KCO6, AT4G17930, AT2G16790, AT2G40820, AT5G59770, ZCF61, MYB57, UMAMIT41, AT4G02820, PKS1, BRG3, AT3G24450, ACHT2,
AT2G29310, NF-YA10, AT1G62422, CYP724A1, AT5G38195, CRF8, HAT3, MLO11, AT5G02330, AT3G20340, AT3G21910, CARB, AT3G22920, AT3G55550, AT3G62570, TRM12, AT1G17744, AT5G57710, SBT4.13, AT5G44040, AT2G17340, AT3G60090, AT5G37980, AT5G44050, RSH2,
AT1G22480, CXE16, AT1G15640, POLH, EXL6, NADK1, CCR3, AT1G29120, AT1G65870, AT3G57380, AT5G19050, ZAR1, AT1G54440, AT5G37990, AT1G70160, AT1G19900, AT4G27740, AT5G06330, BCS1

Family: HB
Product: homeobox 51
GEO sample: GSM1925336
